hexose transmembrane transporter activity
Sus scrofa, Gene Ontology annotations

Enables the transfer of a hexose sugar, a monosaccharide with 6 carbon atoms, from one side of a membrane to the other.

Identifier: GO:0015149
Parent terms: is a monosaccharide transmembrane transporter activity
Child terms with annotated genes: fructose transmembrane transporter activity (6); galactose transmembrane transporter activity (3); hexose uniporter activity (1); hexose:proton symporter activity (2); fucose transmembrane transporter activity (1); mannose transmembrane transporter activity (1); D-glucose transmembrane transporter activity (19)
Aspect: molecular function
Evidence codes: IEA electronic annotation

Genes annotated directly (3):
- SLC45A1 (solute carrier family 45 member 1): enables, IEA
- SLC5A10 (solute carrier family 5 member 10): enables, IEA
- SLC5A9 (solute carrier family 5 member 9): enables, IEA

Further genes annotated to more specific terms (18):
FDFT1 SLC2A1 SLC2A10 SLC2A11 SLC2A12 SLC2A2 SLC2A3 SLC2A4 SLC2A5 SLC2A7 SLC2A8 SLC2A9 SLC45A2 SLC5A1 SLC5A11 SLC5A2 SLC5A3 SLC5A4
